# cGMP catabolic process

Organism: Drosophila melanogaster
Source: Gene Ontology annotations
Aspect: biological process
Evidence codes: IBA biological aspect of ancestor; IEA electronic annotation

The chemical reactions and pathways resulting in the breakdown of cyclic GMP, guanosine 3',5'-phosphate.

Genes annotated directly (1):
- Pde9 (Phosphodiesterase 9): involved in, IBA; IEA

Identifier: GO:0046069
Synonyms: cGMP breakdown; cGMP catabolism; cGMP degradation
Parent terms: is a purine ribonucleotide catabolic process; is a cyclic nucleotide catabolic process; is a cGMP metabolic process
